Set: PMC9552803-Data Sheet 2.XLSX-up-regulated-Common Genes
Species: Homo sapiens
Database: Enrichr library Rummagene signatures
Study: PMC9552803
Set type: gene sets mined from supplementary tables of open-access papers
Resource: https://rummagene.com/

Labelled up (325):
ABTB1, ACOX1, ACP3, ACSL1, ACTN1, ACVR1B, ADAM17, ADGRE2, ADGRE5, ADGRG3, AGO4, AGTPBP1, ALOX5, ALPL, ANKRD13A, ANKRD28, ANO10, ANPEP, AOAH, APH1B, APLP2, APMAP, AQP9, ARFIP1, ARG1,
ARHGAP19, ARHGAP26, ARID4A, ARMH2, ARSG, ASAH1, ASPH, ATP2B4, ATP6V1B2, ATP6V1C1, ATXN1, AVL9, B4GALT5, BASP1, BCAS3, BCL6, BMX, BTBD10, C5AR1, CAMKK1, CARD6, CD14, CD55, CD93, CDC42EP3,
CDK19, CDKL5, CEMIP2, CFAP45, CFLAR, CHMP3, CIRSR, CLEC12A, CLEC12B, CLEC4D, CPD, CR1, CR1L, CRISPLD2, CSGALNACT2, CSNK1D, CYB5R4, CYBC1, CYP4F3, CYRIA, CYRIB, DDX59, DGAT2, DGLUCY, DNAJC3,
DYSF, ECE1, EGLN1, ELAPOR1, ELF2, ELMO1, ELMO2, ENTPD1, EPS15, EPS15L1, ERGIC1, ERLIN1, ERN1, EXOC1, F5, FAR1, FBXL13, FBXL5, FBXO38, FGR, FKBP5, FLOT1, FPR1, G6PD, GAS7,
GBE1, GCA, GLT1D1, GNAQ, GOLGB1, GPCPD1, GPR141, GPR160, GRAMD1A, GRAMD1C, GRN, HCK, HCLS1, HEATR5A, HERC4, HIPK3, HNRNPH2, HRH2, HSDL2, HSPA1A, HSPBAP1, HYCC2, IFNAR1, IFRD1, IL18R1,
IL1R2, IQGAP1, IRAK3, IRS2, ITGAX, IVNS1ABP, JADE1, JPT1, KAT6A, KCNE1, KCNJ15, KIAA0753, KIF1B, KIF27, KLHL2, KLHL8, LCP1, LILRA1, LILRA2, LILRA3, LILRA4, LILRA6, LILRB1, LILRB2, LILRB5,
LIPN, LPCAT3, LRRFIP1, LRRK2, LY75, LY75-CD302, MACIR, MAN1A1, MANSC1, MAP2K4, MAPK14, MCEMP1, MCTP2, MGAM, MICU1, MKNK1, MLF2, MMP9, MOB3A, MOSPD2, MSRA, MTARC1, MXD1, MYD88, MYH9,
NABP1, NBN, NCF2, NDEL1, NFIL3, NIBAN1, NLRC4, NOTCH2, NQO2, NRDC, NSUN7, NT5C2, NUMB, OS9, OSBPL8, P2RX1, P2RY13, PACSIN2, PADI2, PCNX1, PDK3, PDZD8, PFKFB2, PFKFB3, PGD,
PHF12, PJA2, PLAUR, PLBD1, PLCG2, PLXDC2, PLXNC1, PPP1R12B, PPP3CA, PPP4R1, PPT1, PRKAR1A, PRKDC, PROK2, PTPN12, PTPN6, PTPRJ, PTS, PTTG1, PTTG2, PTTG3P, PYGL, QPCT, QSOX1, RAB21,
RAB31, RAF1, RALB, RALGAPA2, RAP1A, RAPGEF2, RBM47, RBM5, RBPJ, RELL1, RESF1, RGS18, RHOA, RIT1, RNF103-CHMP3, RNF144B, RNF149, RNF24, RNPEP, RP2, RPS6KA1, RPS6KA5, RTF2, RTN3, RUBCNL,
SEMA4A, SERPINA1, SERPINB1, SIRPB1, SIRPD, SIRPG, SLA, SLC11A1, SLC15A4, SLC2A14, SLC2A3, SLC37A3, SLC49A4, SLC9A8, SLC9D1, SLMAP, SMAP2, SNX16, SNX27, SOS2, SPAG9, SPAST, SPATA6, SPOPL, SPTLC2,
SRP54, SRPK1, ST3GAL4, ST6GALNAC3, STAM2, STAT5B, STAT6, STEAP4, STXBP3, SULT1B1, SUPT20H, SVIL, TAGLN2, TBC1D14, TBK1, TBXAS1, TDP2, THOC5, TIAM2, TLE4, TLR8, TMCC3, TMEM45B, TMX4, TNFRSF9,
TNFSF14, TREM1, TREML2, TRIOBP, TRIQK, TRPM6, TXNDC12, UBA1, UBN1, UBR2, UBR5, UBXN2B, VIM, VMP1, VPS8, WAS, WDFY3, XPO6, XRCC4, YIPF4, ZBTB7B, ZEB1, ZFYVE16, ZNF106, ZNF281
